CTAGE1 (Homo sapiens): relations recorded in curated interaction databases

CTAGE1 interacts with CCT6A (IntAct/BioGRID) [PMID 30021884]; GRIPAP1 (IntAct/BioGRID) [PMID 30021884]; MIA2 (IntAct/BioGRID) [PMID 28514442, 33961781]; MIA3 (IntAct/BioGRID) [PMID 30021884]; MSH3 (IntAct/BioGRID) [PMID 30021884].